# pseudohermaphrodite (non-specific)

Organism: Homo sapiens
Source: DisGeNET, all sources
Class: Disease or Syndrome

Score below 0.1, mostly text-mined (9):
HSD17B3, CHST3, SRD5A2, HSD17B7, AR, DHRS11, DOCK11, HSD17B13, LINC01194

UMLS: C0555232
